substrate-specific transporter activity
Homo sapiens, Harmonizome dataset GO Molecular Function Annotations 2015

Enables the directed movement of a specific substance or group of related substances (such as macromolecules, small molecules, ions) into, out of or within a cell, or between cells. (Gene Ontology, GO_0022892)

Link: http://amigo.geneontology.org/amigo/term/GO:0022892
Set type: molecular function

Genes (990):
NNT, ATP9A, ATP5MC3, TRPV5, SLC29A2, SLC17A2, PKD2L2, SLC3A1, SLC6A3, KCNAB3, SLCO1B1, TRPC7, SLC1A2, CLCA4, ABCC9, CHRND, KCNH7, KCNK2, SCN4B, KCNK5, SLC18A3, ATP11A, SLC1A6, SLC6A14, SLC41A3,
SLC6A9, ANO3, KPNA7, IL1RAPL1, SLC5A6, NCS1, ATP2B2, SLC30A8, GRIN2C, TTYH1, KCNS2, TOMM40, SLC12A9, COX5B, KCNA7, KCNA10, SLC7A6, RHAG, KCNMB2, RAMP2, ATP6V1G3, KCNK18, KCNF1, ATP7B, CHRNE,
ATP1B4, ABCC5, ATP5PO, PEX3, SLC1A4, ATP6V1G1, ATP6V0A1, TRPC6, AKR1C4, AP1G2, SLC17A5, COX6B1, SLC22A4, SLC9A3, HBQ1, ANO1, FXYD7, CACNA2D1, SERINC2, ATP1A1, COG3, VPS29, KCNIP1, ZACN, KPNA3,
SLC6A12, TAP2, SLC30A7, KPNA1, FKBP1B, CACNA2D2, SLC15A2, KCNAB1, SFXN2, ABCG5, CHRNA10, TTYH3, APOL3, CLDN16, ITPR3, APOF, GABRA2, SLC2A2, ATP2B3, KCNA4, CACNB1, CYB5A, SLC39A11, SERINC5, CHRNA1,
SLC4A5, MRS2, ABCB9, UQCRC1, ATP2A3, TRPV6, SLC39A7, SLC6A15, OAZ3, CACNG4, TOMM22, ANXA6, SLC19A2, ATP6V1C2, SLC25A26, ABCA7, KCNJ5, SLC36A4, SLC12A7, TAPBP, CATSPER2, ATP1A4, CLCN1, SLC22A5, LOXHD1,
SLC5A1, SCNN1D, SLC20A1, HTR3A, GABRB3, ITPR2, KCNK10, PITPNA, TPCN2, AP1B1, MFSD2A, APOA5, SLC61A1, SLC40A1, SERINC1, SLC10A2, SPNS2, ABCA1, ATP5MGL, PLEKHA8, AQP2, SLC38A5, KCNS3, ATP8B4, TRPM8,
SLC26A1, SLC26A6, CACNA1E, MCU, SLC9A2, SLC22A3, ANO10, SLC17A3, SLC23A2, ATP2B1, ATP5PB, PKD2L1, CHRNA5, RAP1A, PPBP, CPTP, AQP9, CNGA4, SLC26A10P, SLC16A12, CALCR, KCNAB2, SLC6A11, KCNQ3, ABCG1,
NOX5, HCN3, PITPNC1, SLC9B1, GRIN2D, KCNIP3, CLCA2, SLC26A4, SLC6A18, MT-CO2, GRM7, SLC9A7, SEC61G, GJA1, PCTP, CACNA1F, PLSCR4, KCNJ8, RHD, SLC7A4, KCNJ3, SLC12A6, ZDHHC13, ATP6V1G2, AQP7,
SLC30A1, SLC12A1, ATP4B, SLC39A2, KCNA6, ATP8B3, CACNG2, CACNB2, SIDT2, CATSPER4, SLC25A24, JPH3, CLCN3, MB, TRPV1, ATP8B1, KCNJ14, SLC16A11, GRID1, SLC2A12, COX4I1, SLC36A1, TRPM3, AP1S1, KCNG1,
SEC63, TMEM38B, COX10, P2RX7, SCN4A, GPM6A, ASIC3, SIDT1, TIMM17A, KCNU1, ANO9, GLRA1, KCNH8, SLC17A4, ATP6V0D1, ATP5MG, ANO5, RAB4A, ASIC2, SLC30A3, SLC9A5, SLC25A19, SLC36A2, ORAI1, KCNC2,
MT-CO1, MPC1, SLC2A11, ANO8, SLC4A9, GRIN3A, ATP6V1H, SLC6A1, CHRNB1, COX6B2, PANX1, SLC11A2, AZGP1, SLC28A3, ABCA4, SLC33A1, TMEM38A, EIF4ENIF1, COX15, SLC10A1, XPO1, ATP6V0B, SCN3B, SLC39A9, SLC47A1,
GLRA4, KCNMA1, GABRP, SLC26A9, ATP6V0A4, PCYOX1, SLC44A2, NIPA2, COX6A2, MTTP, GRIK3, SLC6A13, SLC1A5, REST, SLC30A9, SLC30A5, RYR2, SCN7A, SLC39A6, ABCA13, KCNK1, PRELID1, SLC38A11, CACNG3, CHRNB2,
ATP2C2, AZIN2, KCNK17, PLSCR2, GRIN2B, SLC26A7, GRIN3B, KCNJ10, ATP5F1E, KCNJ9, SLC2A6, SLC2A10, APOA1, RHCE, ITPR1, ATP1B2, HBZ, SLC12A4, CACNB3, MCOLN1, KCNH2, ASIC4, ASIC5, ATP5MC1, SLC7A9,
LASP1, SLC4A1, RYR1, XPO7, SLC4A10, SLC9A8, SLC16A4, PGAP2, CDH17, SLC9A9, KCNA3, HBD, PIEZO2, ATP6V1E2, CACNA1D, GRIN1, SLC39A4, TMEM63C, AP2B1, VDAC2, SLC44A1, ABCG8, COX4I2, ZP3, GRIA1,
SLC35B1, KCNJ11, CNGA2, SLC27A4, SFXN4, ATP2C1, SLC34A1, HBB, TOMM7, KCNQ2, SLC7A3, MT-CYB, SLC6A4, ATP1B3, APOD, ATP8A2, SLC24A4, FXYD3, CALHM3, PIEZO1, TRPM1, ATOX1, KCNG3, SLC5A2, COX6C,
SLC7A8, PSEN1, SCN8A, SLC22A7, ATP5ME, GJD3, TOMM70, SLC7A1, SLC22A13, TCIRG1, SLC25A29, AP4B1, SLC6A5, SLC25A1, VLDLR, SLC25A4, TSPAN1, SFXN5, RUFY1, SLC27A1, SEC62, SLC38A4, SLC5A7, SLC25A13, SLC16A14,
KCNG4, HCN1, CACNA1S, FABP3, GM2A, ATP6V0E2, RANGRF, CLIC4, SCN2B, SLC39A12, SLC16A6, SLC16A1, GABRR1, COX8A, GPIHBP1, KPNA4, CACNG8, SLC6A16, TRPM2, SLC9C2, UQCRH, LRP1, PKD1L1, DISP1, AP3S1,
CHRNA6, VPS26A, SLC24A1, SLC10A4, VPS35, ABCC3, ATP5F1C, IPCEF1, TIMM22, SLC7A7, SLC27A5, CHRFAM7A, KCNJ13, PITPNM1, MLC1, GABRG2, SLC35D1, MTMR6, KCNK15, HCN4, SLC25A17, CNGA3, NPC1, ATP5F1D, SLC31A1,
NUP42, KCNJ2, CHRNA9, AP1G1, SLC8A2, CATSPER3, AQP10, CALHM1, SLC14A2, KCNH5, SLC31A2, CLCNKB, SLC16A2, SLC43A1, KCNN2, ATP10A, ANO2, SLC2A9, ABCB11, PDPN, SLC18A2, TRPM7, ATP5PF, SLC13A1, TUSC3,
GRIK1, SURF1, SLC50A1, COX7B2, KCNN4, SLC4A4, FXYD4, ATP10D, SLC16A8, IPO11, KCNE3, ANKH, SLC22A16, S100A6, SLC22A11, P2RX6, CNGB1, KCNK4, GABRD, SLC4A3, KCND2, SLC6A19, HBG2, STIM2, SLC12A3,
AP2A2, CACNA1C, KCNG2, ABCC11, P2RX4, PDE2A, SLC25A37, ANO4, SLC25A36, KCNQ4, RHCG, GJC1, ATP5F1A, ATP6V1E1, MIP, KCNA1, SLC7A13, AP2S1, CATSPER1, ATP8B2, SLC4A7, SLC6A6, GABRA4, KCNJ12, SLC39A1,
UQCR10, PTK2B, PKD2, DMAC2L, USO1, M6PR, SLC4A2, VPS26B, KCNT1, TAP1, SFXN3, ATP6V1A, DENND5B, SHROOM2, ATP6V0A2, CHRNA2, CALCRL, COG2, SLC6A17, RASA3, SLCO2B1, SLC30A4, SLC38A6, SLC39A14, SLC39A13,
CLCN5, MMGT1, AQP3, AP4S1, CLCA1, SLC38A2, SLC25A10, SCN11A, ZFYVE16, GRIK5, SLC1A3, SLC25A6, SLC6A7, GABRA6, ASIC1, HIKESHI, KCNIP2, GABRQ, CYBB, KPNA6, ATP11B, CLCN6, IPO5, SLC2A13, BEST2,
PRELID3A, SLC18A1, CACNA1G, ATP6V0E1, TRAPPC10, SLC39A5, SLC3A2, CYGB, SLC33A2, MPC2, SLC30A10, CETP, TMCO6, TRPM4, CCT8L2, CALHM5, AP1S2, SLC6A8, ZDHHC17, CERT1, KCNK6, SLC17A7, COX5A, SLC9A6, TRPV2,
SLC16A13, KPNB1, ITGAV, ADAMTS8, FXYD1, PKDREJ, CALHM2, TRPV3, SCN10A, PLP2, SLC22A12, SPNS3, SLC7A11, ABCA12, SLC9A1, ATP6V0C, KCNB1, ATP2A1, COX7A2, SLC24A3, CSE1L, GABRE, SLC7A10, ATP6V1C1, COX18,
AQP6, NIPAL1, STARD3, TIMM10, JPH2, KCNA2, MT-ATP6, HTR3B, ATP12A, NOX1, SLC8B1, CLCN4, RFT1, SLCO1A2, SLC29A4, CACNG7, SLC43A2, ATP6V0D2, KCNJ4, NIPAL4, TRPA1, KCNIP4, ATP6AP1, KCND3, SLC35A1,
KCNE5, COX8C, UQCRQ, PKD1L3, SLC22A2, AP1S3, KCNC3, SLC38A9, ATP5MC2, SLC19A3, ANO7, KCNN3, HVCN1, NIPA1, TPTE, APOB, MCUB, CACNA1I, SLC2A14, FXYD2, ABCD1, SLC25A11, CLIC1, SLC32A1, CLIC5,
GABRB2, FXYD5, ATP6AP1L, SLC16A9, SLC27A2, SLC38A3, SLC23A1, KCNN1, KCNQ5, KCNK16, ATP11C, SLC28A2, SLC10A6, KCNK3, SFXN1, ITGB1BP1, SLC22A9, AP2A1, LRRC8A, TRIAP1, SLC38A10, SLC39A8, SCNN1B, XPO6, SLC15A1,
GABRA5, GLRA3, SLC38A7, SLC6A2, SLC25A3, KCNC4, GABRA1, CACNA1B, SLC39A3, KCNMB3, TOMM20, RHBG, SLC38A1, CLIC2, GABRG1, COX7A2L, APOA2, BEST4, AQP4, SLC13A5, KCNC1, CHRNB3, HTR3D, CNGA1, MS4A12,
GAS6, SLC66A1, GABRB1, KCNJ16, SLC4A8, TRPM5, RAMP3, ATP2B4, SLC24A5, SLC10A5, SLC29A1, SNUPN, CLCC1, PKD1, SCNN1G, HCN2, SLC12A5, COXFA4, SLC9D1, SLC25A15, SERINC3, SLC22A8, OCA2, SLC36A3, SLC17A6,
GRIN2A, SLC4A11, BEST3, SLC35B2, RYR3, SLC35A2, GRIA3, SLC9C1, SLC7A2, CHRNG, SLCO1B3, CHRNA4, SCN3A, SLC5A5, SLC35A4, IPO9, CFHR4, GLRB, GLRA2, BSND, SCN1A, ATP4A, SLC2A3, APOC4, KCNA5,
SLC13A2, NIPAL2, ATP6V1F, SLC22A1, SLC9B2, CLIC6, SLC24A2, SLC16A7, ATP2A2, KCNK9, KCNK13, SLC22A6, COX7C, APOE, GRIA4, HPN, SLC25A33, SLC25A5, CHRNA3, HTR3C, SLC35A3, SLC22A14, APOL1, SLC15A4, GABRR3,
SLC25A42, CACFD1, KCNMB1, GABRR2, GRIA2, ABCC2, SLC16A5, SCN1B, SLC28A1, UQCR11, SLC7A14, ATP8A1, KCNH6, MAGT1, XPO5, KCNJ6, KCNE2, SLC26A3, CACNA1H, SLC35A5, NIPAL3, ATP9B, KCNE4, P2RX5, VDAC3,
SLC13A4, KCNH3, SLC29A3, SLC2A5, SLC26A5, HBE1, GABRG3, TIMM23, AQP1, ATP6V1B1, SLC17A1, AOC3, CLCN2, KCNH1, HTR3E, ATP5F1B, KCNMB4, AOC1, KCND1, HBM, CACNG1, P2RX1, AQP5, DENND5A, RAMP1,
OPRM1, MT-ATP8, CACNA2D3, COX7B, SLC2A8, COA6, VDAC1, ABCG4, GLTP, COX6A1, SLC1A1, SLC20A2, TPTE2, VPS26C, UQCRFS1, HBG1, KCNB2, SLC26A11, MT-CO3, TRPC4, SLC11A1, SLC38A8, SCN5A, KCNH4, PLSCR3,
PRELID3B, SLC16A3, KCNS1, KCNQ1, KPNA5, KCNE1, SLC26A2, TSNAX, CFTR, CALHM6, CTNS, SLC34A2, NMUR2, TRPV4, PRELID2, RBP4, SLC10A3, SLC41A2, ATP10B, SLC30A2, SLC26A8, CLIC3, SLC34A3, MCL1, KPNA2,
SPNS1, TMEM266, PLSCR1, AP3S2, KCNK12, TIMM44, TMEM37, SLC25A12, SLC12A2, PITPNM3, CLCNKA, SLC2A4, ATP1A2, SLC39A10, FABP1, P2RX2, BEST1, GABRA3, SCN2A, CALHM4, SLC8A3, COX7A1, ATP7A, CACNG5, SCNN1A,
CCT6B, APOM, STAR, CCS, TIMM17B, P2RX3, KCNV1, ARFGAP3, ATP6V1B2, TPCN1, TOMM5, ATP1A3, SLC30A6, CLCN7, KCNJ1, GRID2, SLC7A5, CUL5, GAR1, ATP5PD, ATP1B1, SLC25A22, KCNK7, SLC35B4, CNGB3,
SVOP, SLC17A8, SLC1A7, SLCO2A1, SCN9A, SLC8A1, SLC2A7, TRPM6, NALCN, SLC35D2, CACNB4, TMC1, CACNA2D4, GET3, TRPC1, TRPC5, KCNT2, CHRNB4, NGB, CHMP7, KCNV2, SLC2A1, SLC9A4, SLC41A1, KCNJ15,
CACNG6, SLC6A20, ABCC8, ANO6, GRIK4, GRIK2, TRPC3, TMC2, TTYH2, CACNA1A, COX11, SLC14A1, SFTPA1, SLC13A3, AQP8
